# 2-(2-cresyl)-4H-1-3-2-benzodioxaphosphorin-2-oxide

Organism: Homo sapiens
Source: Harmonizome dataset CTD Gene-Chemical Interactions
Set type: chemical
Association: gene-chemical associations by manual literature curation
Measurement: association by literature curation

Genes (7):
- ACHE (acetylcholinesterase (Yt blood group))
- ALB (albumin)
- APEH (acylaminoacyl-peptide hydrolase)
- BCHE (butyrylcholinesterase)
- GFAP (glial fibrillary acidic protein)
- IL1B (interleukin 1 beta)
- PNPLA6 (patatin like domain 6, lysophospholipase)

Link: http://ctdbase.org/detail.go?type=chem&acc=C000516
